Organism: Homo sapiens
Source: miEAA, miRTarBase mature

microRNAs (63):
hsa-miR-106a-5p, hsa-miR-106b-5p, hsa-miR-1224-3p, hsa-miR-125a-3p, hsa-miR-1273c, hsa-miR-1324, hsa-miR-17-5p, hsa-miR-186-3p, hsa-miR-20a-5p, hsa-miR-20b-5p, hsa-miR-212-5p, hsa-miR-218-5p, hsa-miR-302a-3p, hsa-miR-302b-3p, hsa-miR-302c-3p, hsa-miR-302d-3p, hsa-miR-302e, hsa-miR-3145-5p, hsa-miR-324-5p, hsa-miR-335-5p, hsa-miR-3613-3p, hsa-miR-3663-5p, hsa-miR-372-3p, hsa-miR-373-3p, hsa-miR-378a-5p,
hsa-miR-3934-5p, hsa-miR-4448, hsa-miR-4642, hsa-miR-4645-3p, hsa-miR-4731-5p, hsa-miR-4733-5p, hsa-miR-500b-3p, hsa-miR-5089-5p, hsa-miR-512-3p, hsa-miR-515-5p, hsa-miR-519d-3p, hsa-miR-519d-5p, hsa-miR-519e-5p, hsa-miR-520a-3p, hsa-miR-520b-3p, hsa-miR-520c-3p, hsa-miR-520d-3p, hsa-miR-520e-3p, hsa-miR-520g-3p, hsa-miR-520h, hsa-miR-526b-3p, hsa-miR-5589-5p, hsa-miR-5695, hsa-miR-5708, hsa-miR-619-5p,
hsa-miR-640, hsa-miR-6504-3p, hsa-miR-6506-5p, hsa-miR-6773-3p, hsa-miR-6790-3p, hsa-miR-6813-3p, hsa-miR-6821-3p, hsa-miR-6843-3p, hsa-miR-6848-3p, hsa-miR-6879-3p, hsa-miR-7151-3p, hsa-miR-764, hsa-miR-93-5p

microRNA set: POLM
